Compounds and their targets, Probes & Drugs
Organism: Homo sapiens

GK241: PLA2G5 (biochemical pActivity 5.92); PLA2G2A (biochemical pActivity 6.84)
Pyrrophenone: PLA2G6 (biochemical pActivity 5.86); PLA2G4A (biochemical pActivity 5.8)
PD004280: PLA2G6 (biochemical pActivity 7.26); CES2 (biochemical pActivity 8.16); FAAH (biochemical pActivity 6.58)
PD178150: PLA2G7 (biochemical pActivity 4.95)
PD182169: PLA2G7 (biochemical pActivity 5.36)
Benzaldehyde O-benzoyloxime: PLA2G7 (biochemical pActivity 5.42)
PD181105: PLA2G7 (biochemical pActivity 5.7)
PD170377: PLA2G7 (biochemical pActivity 5.75); ABHD6 (biochemical pActivity 6.89); MGLL (covalent; biochemical pActivity 10.7)
PD170386: PLA2G7 (biochemical pActivity 5.85); MGLL (covalent; biochemical pActivity 8.46); ABHD6 (biochemical pActivity 5.47)
PD170379: PLA2G7 (biochemical pActivity 6.12); ABHD6 (biochemical pActivity 5.96); MGLL (covalent; biochemical pActivity 9.29)
PD170403: PLA2G7 (biochemical pActivity 6.37); MGLL (covalent; biochemical pActivity 10.52); ABHD6 (biochemical pActivity 5.28)
PD170392: PLA2G7 (biochemical pActivity 6.37); MGLL (covalent; biochemical pActivity 11.0); ABHD6 (biochemical pActivity 7.0)
PD170376: PLA2G7 (biochemical pActivity 6.68); ABHD6 (biochemical pActivity 6.22); MGLL (covalent; biochemical pActivity 9.57)
SB-381320: PLA2G7 (biochemical pActivity 8.1)
GSK2647544: PLA2G7 (biochemical pActivity 8.47)
RILAPLADIB: PLA2G7 (competitive inhibitor, inhibitor; biochemical pActivity 9.64; drug target); PLA2G1B (modulator); TK1 (inhibitor)
(S)-23 [PMID: 27933945]: PLA2G7 (inhibitor; biochemical pActivity 7.2)
Lp-PLA2-IN-3: PLA2G7 (inhibitor; biochemical pActivity 7.85)
PD195117: PLA2G7 (inhibitor; covalent)
PD195120: PLA2G7 (inhibitor; covalent)
PD195123: PLA2G7 (inhibitor; covalent)
GOXALAPLADIB: PLA2G7 (modulator)
PD170487: PLAA (covalent)
PD170490: PLAA (covalent)
PD170484: PLAA (covalent; biochemical pActivity 7.44)
ZK824859: PLAT (biochemical pActivity 5.8); PLG (biochemical pActivity 5.73); PLAU (biochemical pActivity 6.62)
PD005555: PLAT (inhibitor)
PD194716: PLAT (inhibitor; covalent)
PD178059: PLAU (biochemical pActivity 4.29); CTRC (biochemical pActivity 5.64); ELANE (biochemical pActivity 6.52)
PF-429242: PLAU (biochemical pActivity 4.3); F10 (biochemical pActivity 4.0); MBTPS1 (cellular pActivity 6.77)
PD059257: PLAU (biochemical pActivity 4.51); F2 (biochemical pActivity 4.35); PRSS1 (biochemical pActivity 4.8)
ESCULIN: PLAU (biochemical pActivity 4.6); CELA1 (biochemical pActivity 4.0)
PD178068: PLAU (biochemical pActivity 4.8)
PD194565: PLAU (biochemical pActivity 4.92); CELA1 (inhibitor; covalent)
N-(4-Phenyl-pyridin-2-yl)-guanidine: PLAU (biochemical pActivity 5.15)
PD005855: PLAU (biochemical pActivity 5.22)
PD182642: PLAU (biochemical pActivity 5.22; cellular pActivity 5.22)
PD004814: PLAU (biochemical pActivity 5.28)
PD186947: PLAU (biochemical pActivity 5.32); PLAT (biochemical pActivity 4.89)
PD186994: PLAU (biochemical pActivity 5.32); PLAT (biochemical pActivity 4.89)
